Disease: myopathy with myalgia, increased serum creatine kinase, and with or without episodic rhabdomyolysis 1
Species: Homo sapiens
Database: GenCC gene-disease validity submissions
Identifier: MONDO:0859322

Genes (1):
- MLIP (muscular LMNA interacting protein): strong (autosomal recessive, Ambry Genetics); strong (autosomal recessive, Labcorp Genetics (formerly Invitae)) PMID:34581780 PMID:34935254; strong (autosomal recessive, PanelApp Australia) PMID:34581780
